Transcription factor: SOX17 (SRY-box transcription factor 17)
Species: Homo sapiens
Database: ChEA3 tissue library, hematopoietic
Content: genes co-expressed with the factor in samples of this tissue

Co-expressed genes (300):
SLCO2A1 EVX1 DIO3 NKX1-2 SALL1 PODXL LIN28A PRTG MYL7 CLDN6 KRT16P2 KRT16P1 FBN2 OR7E101P SP6 FTH1P2 SHISA6 SFRP2 HAND1 BAMBI KRT16P3 NTS APLNR OR5H5P RPRM
SP5 IRS4 BMP4 MATN3 KRT8 GJA1 ARHGAP40 ZIC3 COL11A1 FLRT3 ITLN2 SPRY4 LRRN1 ACTC1 FTH1P15 LHX1 COL26A1 CST1 TENM3 HAPLN1 PITX2 TBXT CST2 KRT18 NES
COL4A6 SYTL5 FREM2 CCKBR GATA4 ISM1 CFC1B GATA6 LYPD6 MAGEB17 CDX2 PEG10 ATP12A TEAD2 ALPK3 NLGN4X CNTNAP2 TRABD2B LIN28B GPR37 CRIPTO CALCR ANO4 SLC7A8 CST4
ANKRD1 CACNA2D2 RP11-359E7.3 RHOBTB3 SLC39A2 RSPO2 CGNL1 GPRC5B SIPA1L2 VANGL2 BMP2 CFC1 FLT1 HAS2 MYO3A GRP EFS GLI3 RP11-40A7.2 COL5A2 SHISA3 FBN3 MSX2 WLS IGF2BP1
TUBB2B PRR9 P3H2 KLHL4 CDH2 CER1 VSTM2B LAMA1 KDR AFDN FSCN1 KB-1269D1.8 LEFTY2 GRID2 MMP15 EMX1 RAB15 FRAS1 HCN4 FBLN2 DAB2IP LEFTY1 PCDH10 MAP1B ITGAV
FBXL7 GSTA2 COL4A1 SMAD6 RSPO3 KRT8P36 HEY2 PWWP3B RCOR2 COL18A1 PRSS35 CAMSAP3 SOX9 GJA5 NUAK1 SEPTIN10 DAG1 FGF19 RBM24 SERPINH1 ADAMTS12 AMOTL2 TEAD1 GSC MCHR1
FZD7 CDH11 CYP26A1 PMP22 TNC ZIC2 HSPB8 NXPH2 PCDHA12 BMPER OR7E105P ART5 COL5A1 EPHA2 NRK GPC4 FIGNL2 OR7E103P DSP ALG1L7P KITLG LRIG3 SC5D NRP2 PCDHA11
ADORA1 SEMA6A FERMT2 SCD RP5-901A4.4 OR52A1 RASSF10 ADGRL2 ST6GALNAC3 EOMES RP5-1155K23.4 EPPIN-WFDC6 ITGB1 FGF10 ZNF423 FLNC DISP3 DGKK L1TD1 DLG5 FIBIN OLFM2 NAP1L1P1 ARHGEF16 SLC2A3
COL4A2 EPS8L2 E2F6P1 TMEM88 SMARCA1 PCDH7 IL17RD LGR4 PTPRG LDB2 PCDHGB7 CLDN34 ACE2 IGSF3 CTD-2537I9.19 MYOCD DOK4 KRT8P37 DAB1 CRABP2 TFAP2A CAP2 FAM184A TUBB2A SLC7A3
PTPN21 ADAMTS19 SP8 ADRA2C COL13A1 TRIM71 SGCG RBPMS2 SH3PXD2B APP CD276 GLRA4 MSANTD3-TMEFF1 GPC6 LGR5 CRB2 TNNC1 FAM20A GPRIN2 MDK DMRTA2 PTPRU EFNB2 SMTNL2 PCDHGC4
RP11-746P2.3 ID4 TFAP2C ENTREP1 PCDH1 LRRK1 TBX20 CACNG7 SALL3 BMP10 VRTN PERP TGFB2 EPB41L2 FBXO2 TRPA1 PALM3 PLCG1 ARHGAP42 SLIT2 PXDN RASL12 MYH10 MEX3A FRZB
PTPN13 FBLN1 RAB3B NLGN2 PRIMA1 PDPN TMEM229A TBX3 SMIM10L2B NAV2 PCDHB5 MACROH2A2 SEPTIN11 SLC6A6 IGFBPL1 PSKH2 PRSS46P PCGF2 DBN1 FOXA2 MYO1B MARK1 ARMCX2 ST6GALNAC5 PTMS
